Gene set: GOCC_ENDOLYSOSOME
Species: Homo sapiens
Database: MSigDB 2026.2.Hs, GO cellular component
Description: endolysosome
Exact source: GO:0036019

Members (40):
- ABCB6 (ATP binding cassette subfamily B member 6 (LAN blood group))
- AP2A1 (adaptor related protein complex 2 subunit alpha 1)
- AP2A2 (adaptor related protein complex 2 subunit alpha 2)
- AP2B1 (adaptor related protein complex 2 subunit beta 1)
- AP2M1 (adaptor related protein complex 2 subunit mu 1)
- AP2S1 (adaptor related protein complex 2 subunit sigma 1)
- ARSA (arylsulfatase A)
- ASAH1 (N-acylsphingosine amidohydrolase 1)
- ATG16L1 (autophagy related 16 like 1)
- CLTA (clathrin light chain A)
- CLTC (clathrin heavy chain)
- CTSB (cathepsin B)
- CTSK (cathepsin K)
- CTSL (cathepsin L)
- CTSS (cathepsin S)
- DOP1A (DOP1 leucine zipper like protein A)
- GALC (galactosylceramidase)
- GM2A (ganglioside GM2 activator)
- HEXA (hexosaminidase subunit alpha)
- LDLR (low density lipoprotein receptor)
- LGMN (legumain)
- MON2 (MON2 regulator of endosome-to-Golgi trafficking)
- PCSK9 (proprotein convertase subtilisin/kexin type 9)
- PRKCD (protein kinase C delta)
- PSAP (prosaposin)
- RAP2A (RAP2A, member of RAS oncogene family)
- RASEF (RAS and EF-hand domain containing)
- RNF167 (ring finger protein 167)
- RUFY3 (RUN and FYVE domain containing 3)
- RUFY4 (RUN and FYVE domain containing 4)
- SLC15A4 (solute carrier family 15 member 4)
- SMPD1 (sphingomyelin phosphodiesterase 1)
- STING1 (stimulator of interferon response cGAMP interactor 1)
- TASL (TLR adaptor interacting with endolysosomal SLC15A4)
- TLR3 (toll like receptor 3)
- TLR7 (toll like receptor 7)
- TLR8 (toll like receptor 8)
- TLR9 (toll like receptor 9)
- TPCN1 (two pore segment channel 1)
- TPCN2 (two pore segment channel 2)
